GO term: importin-alpha family protein binding
Species: Macaca mulatta
Database: Gene Ontology annotations
Description: Binding to a member of the importin-alpha family.
Identifier: GO:0061676
Parent terms: is a protein binding
Aspect: molecular function
Evidence codes: IEA electronic annotation

Genes annotated directly: enables, IEA (7):
CDADC1, DESI1, DHX9, EI24, KPNB1, RB1, TPX2
